Hypercholesterolemia
Mus musculus, PathWhiz, Enrichment Map gene sets

Identifier: PW000221
Note: members projected from human orthologs

Genes (21):
Acat2 Cyp51 Dhcr24 Ebp Fdft1 Fdps Ggps1 Hmgcr Hsd17b7 Idi1 Lipa Lss Msmo1 Mvd Mvk Nsdhl Pmvk Sc5d Soat1 Sqle Tm7sf2
